Tissue expression cluster 5: Spleen - Immune response
Homo sapiens, Human Protein Atlas

Genes (173):
ACKR5 ACP5 ADM5 ADRA1B ALOX5 ALPL AMDHD2 APOLTP ARHGAP17 ARHGEF2 BAK1 BAX CASP1 CASP10 CCL14 CCL24 CCM2L CD320 CEACAM4 CHST12 CLEC10A CORO7 CXCL5 CYBC1 CYTH1
DEFA1B DLL1 EML3 ENSG00000250264 ENSG00000284554 ENSG00000289763 ERFL EXOC3L1 FAM43A FKBP15 FLYWCH2 FRAT2 GEMIN7 GJD3 GNAI2 GPR25 HLA-A HLA-B HLA-C HLA-DMA HLA-DMB HLA-DPB1 HLA-DQA2 HLA-E HLA-F
HS3ST3A1 HSPA6 HYAL2 ICAM2 IFI27 IFITM2 IGHE IGHG2 IGHV1-18 IGHV1-24 IGHV1-46 IGHV1-69 IGHV3-15 IGHV3-21 IGHV3-64 IGHV3-72 IGHV3-74 IGHV3OR16-13 IGHV4-34 IGHV4-39 IGHV5-51 IGKV1-39 IGKV1D-12 IGKV1D-17 IGKV1D-33
IGKV2-40 IGKV2D-28 IGLV5-45 IL18BP IL34 IRF9 JAK3 KAZALD1 KAZN KCNA3 KDM5D KIR2DL1 KIR2DL3 KIR2DL4 KIR3DL1 KIR3DL2 LAIR1 LILRA2 LILRA4 LILRA6 LILRB3 LILRB4 LILRB5 LPCAT1 LRCH4
MADCAM1 MAP4K2 MCOLN1 MICB MYD88 MYO9B NADSYN1 NAIP NCKAP5L NCR1 NKD2 NKX2-3 NOS3 NPY1R OLFML2A OR5AK2 OR5G3 OSCAR P2RY6 PALD1 PDE2A PILRA PITPNM3 PLK2 PPM1F
PRICKLE4 PRKCD PRR5L PSMB10 PSMB9 PTGDR PTPN18 PYCARD RECQL5 REELD1 RENBP RGL2 RIPK3 RPS6KA1 RUNX2 SAP25 SCARF1 SCN11A SECTM1 SH2D3C SHANK3 SLC11A1 SLC2A6 SLC9A5 STAB1
STAB2 STK38 STXBP2 TAOK2 TAP2 TICAM2 TLNRD1 TLX1 TMC6 TMEM119 TMEM273 TMSB4X TNFRSF4 TNFRSF6B TOR4A TRADD TTC13 TWF2 TYMP UAP1L1 UNC93B1 VENTX XPO6
